Ochotona forresti: curated Gene Ontology annotations
Source: UniProt-GOA
Evidence codes: ISS sequence or structural similarity

mitochondrial inner membrane (cellular component, GO:0005743)
- MT-CYB (Cytochrome b): located in, ISS
